central nuclear group
Homo sapiens, Harmonizome dataset Allen Brain Atlas Prenatal Human Brain Tissue Gene Expression Profiles

Set type: tissue
Association: gene-tissue associations by differential expression of gene across tissues
Measurement: gene expression by microarray

High expression (1640):
HTR1B, PIP, TRAPPC9, SFRP5, KANK2, FAM110C, ZNF345, EML5, EPN1, ST3GAL2, ZNF687, MYPN, SELENOV, UBQLN2, FAM157A, OR8H1, TRPM7, LRRC37A17P, RAB14, ZSWIM1, CLDN16, TNS2, LOC644450, KRTAP10-7, ANKRD36BP1,
F9, CHIC1, CBX5, ERLEC1, PPP3CA, AGAP4, TRAPPC10, TSPYL4, GNG2, ZYG11A, SOCS5, IL6, CDK19, PRRC2C, TERF1, LOC100129361, ZFR, STATH, CEP170P1, INPP5E, EPS8L3, TMEM181, SNX27, LOC646127, ZBED5,
MAP3K5, CYP26B1, ALDH5A1, CRACR2A, SH3GLB2, TLCD4, MRPS23, SYTL5, COX18, AMD1, PRR13P3, TMEM145, NPFFR2, SYT1, HACD2, SIRT1, OR2T34, ANKRD22, FBXO3, RAB27B, EBAG9, YY1P2, EPCAM, LCOR, POLR3G,
ERICH3, PJA2, CRACDL, NLGN3, PHAX, KCTD18, PTPRR, SERPINE3, PPHLN1, KCNK13, HJV, ZBTB37, NOL4, ZBTB33, PDZD8, PSTPIP2, LOC100129917, AASDHPPT, SS18L1, GPR18, YY1, LINC03042, ANAPC4, MISO1, MYH11,
LOXHD1, ADAMTS17, DGKK, MYEF2, BICRA, PTPDC1, ARHGAP44, CASR, XAB2, PREPL, TIPRL, HYCC2, EID1, SRP72, OXCT1, TRIM25, RUBCN, UTF1, ERCC5, GRM7, GAN, LRTM3, LEP, RNF152, SSMEM1,
GYS2, GGNBP2, DTX2P1-UPK3BP1-PMS2P11, PRSS16, AHI1, SCG5, MAN1A2, NKAP, NAP1L3, LAD1, DNAJC24, C1orf52, NME7, FBXW12, PDE5A, ARMCX2, CDK20, ADSS2, EIF4A2, SSB, EARS2, GMEB2, EAF1, MYCBP2, KSR1,
TAOK3, PKD1P1, NBN, LGALS9B, NTMT2, SLC29A3, AHRR, UTP3, STKLD1, RELCH, P2RY1, PAK1IP1, SCAI, GP5, TCAF1, IQSEC1, FTSJ3, BCAR4, LOC157562, USP14, APOOL, SEC14L5, FRMD7, CEACAM7, PSMA8,
CTLA4, WWP1, TMEM272, CSF2RB, GEMIN5, CCP110, ANKRD31, MMUT, MAGEL2, TIGD3, LOC441204, ERCC6L2, TAS2R5, IMMP1L, GPR15, TAF1, DESI2, FSIP1, ZMYM4, KRT9, NOD2, APOH, EXOSC2, GLMN, ANKRD18DP,
SQLE, TSPAN32, EFR3B, TRAF3, PDCD5, CDK17, RAPGEF4, MAPK9, RIOK1, MSLN, ERI1, TMEM132E, STRAP, EIF2AK2, LINC00654, MAP3K21, CSN3, BTNL8, TMEFF1, KIF3A, PNLIP, DNAJA4, DAAM1, ZNF41, SLC34A1,
CD1C, WDR26, LINC01530, MRTFB, SOX30, PIAS2, HSPH1, SLC22A15, LINC00597, ZNF667, HOXD12, AVL9, FBXL21P, PHF3, OCSTAMP, NUCB2, HYOU1, AKIRIN1, DOCK10, DNAJB11, DNAJC3-DT, SYNE1, OR2A14, GARS1, FBXO40,
EXOC8, HK3, LACTB, CEP68, TMPRSS6, YWHAB, ZDBF2, LY75, FRY, ZC3H7A, KLHL23, STRN4, AWAT2, SLC51A, ABI2, USP49, TMED5, MCFD2, HOXA6, ENOX2, SCAF8, L2HGDH, ADAM20, MFN2, RDH11,
ITFG2, CUL5, FBXO38, SLX4IP, TYR, RASGRF2, CWC27, KLHL42, GRID1, MTHFD2L, CCL20, KRTAP19-4, HNRNPM, IBTK, C11orf40, PRKCI, NRIP1, OR8K5, PSTK, TMEM266, HTR1D, LINC02915, PDS5B, THADA, JOSD1,
NOP58, RAD9A, KPNA3, MEIOC, ZNF70, SLC5A12, CPEB2, ARMCX3, CD274, H1-6, CMPK1, TMF1, SLC16A14, SERAC1, STEAP1, UBE3A, DLX6, NOL8, TMEM35A, CMAS, MED7, XCL1, GAPDHS, PPAT, RRAGA,
SLMAP, SSBP1, ADAM22, OR6C75, AGTR1, SERINC1, WNK3, FBH1, USP13, ATRX, PRUNE1, ATPSCKMT, DDX3Y, DCAF17, NIM1K, ATP6AP2, GOLGA8O, SYCP2L, UGCG, ACSL4, CRY1, IQSEC3P3, LIG4, GAD1, PCDHAC1,
RAD21, ADAM15, TOPORS, RPS6KA2, FNDC8, SPCS2, PTH, GYG1, IL5, SCN5A, SPTLC3, ZNF503, RBM17, ARMC8, GRM1, OPA1, CLDN12, MAP2, GDA, TMED8, ABI1, SEPTIN14, GPR88, REG3A, FBXO34,
SPRED1, SYNPR, HOOK1, HPRT1, OR12D3, GTPBP8, SMPD4, AIFM1, NEGR1, SLC9A6, CLEC7A, GSPT2, GPR31, UBE3D, RCBTB2, RPL15, BNIP3L, PSMA4, SH2D1A, HOXB-AS3, SNX9, TAF13, SDAD1, PDHX, DEFB130A,
CCDC91, B3GALT5-AS1, DMPK, FBXO45, JRKL, CARF, GLI4, BCLAF1, CFDP1, CAMSAP2, SMIM15, SCFD1, NTRK2, OR4K1, GABRA2, TADA1, PANK2, CLIP1, LINC01116, AADACL4, KDM1B, PKP4, LIPE, TMEM154, FYTTD1,
RSF1, UAP1, EIF1AY, LARP4B, GPATCH11, SPOCK3, ARL8B, NAA35, CAMTA2, IKZF4, TULP4, SH3RF1, TAF2, NORAD, SPDYE2B, EFCAB7, XKR9, ADH1C, C11orf58, NUDT9, GUCY2D, ZRANB2, IL4I1, IFT70B, ZNF585B,
PGLYRP2, SNX16, AFF2, PLEKHG7, UQCRB, APOB, EIF3M, FRRS1L, NETO2, LMBRD1, MACROD2, ANO10, PPP2R5E, HECTD2, ZNF236, ADAMTS2, SCG2, CDC50A, CASP10, MYO18A, KCTD16, PSPC1, AP1AR, ZNF518B, P4HA3,
RYBP, DDN, ZKSCAN2, PROX2, OTUD5, NDUFS4, LOC442113, ARL5A, CCDC43, ARHGAP28, GABRA4, PKP1, EXOSC9, TEX35, IL20RB, SST, ZFP57, KHDC3L, MAP3K7, WDR17, USP4, ANGPT4, FKTN, FER1L5, NXPE1,
MTMR7, NT5C3A, UBE2K, SERPINB9, TBC1D9, FOXN3-AS2, KBTBD7, SRBD1, WASF3, SLC41A2, ZNF804A, ABCA5, SIK3, GIT2, RNF103, HCG27, TERF2IP, DPY19L2P2, MTMR9, CERT1, ANKRD17, LINC00334, SHANK2, IFNA16, VWA7,
ABRAXAS2, TRIM32, C5orf58, ATP2B1, BIRC2, TAS2R7, NAP1L2, NPAS2, PAPSS1, NEXMIF, NPPB, RAMAC, N4BP2, ERP44, CAPZA1, ZYG11B, DNAH5, SCAND3, KL, LYSMD3, KRTAP5-5, PEX13, YWHAH, USP51, NLGN4X,
TOMM40L, LSM11, ARHGAP6, LYRM2, CFAP47, HNRNPR, CNTNAP2, BICD2, ERC2, SPATA31E1, CFAP44, KIF7, ATP6V1D, OR4F3, NPFF, XYLT1, GPR84, PUM1, LYPLAL1, PTPRJ, VAPA, MDM4, NOG, TRIM14, ACAP2,
NPEPPS, DNAJB14, KIF21A, NAP1L5, GPR160, NPNT, RNF14, DEMA1, CBY2, SMIM13, TGM2, ASTN1, PGPEP1L, ZPLD1, MVD, SYCP1, MMP21, DGKH, PPARD, RADX, KISS1, MGC2889, TSC22D2, LOC145837, EXTL2,
ZSWIM6, HMCN1, FMR1, NXPE2, SMCHD1, CAGE1, HOXA9, XCL2, DBF4B, S100A3, SCP2, PPA2, HSFY1, TGM3, RASA3, KBTBD8, FAM222A, RPS4Y2, MYORG, CYP19A1, KLF5, PIGM, APBA1, SLC35E3, MAN1A1,
THSD7B, ZCRB1, OR8D4, GCNT4, PPIG, ELOVL4, RANBP2, ENPP1, RNF183, ESRP2, FFAR3, SAMTOR, TRPC7, BTBD8, CALCR, TGM6, EYS, DZIP3, TEX12, AGAP2, ITK, MIB1, PTPRN, VPS13A, HNRNPH2,
AGMO, OR1L4, ALG6, RAB5A, CCDC90B, SIRPG, ZNF541, RNF13, PDXDC1, ANK3, TEDC1, LRIF1, LOC653602, ANKRA2, PXK, LHFPL3, PIERCE1, DAAM2, SIMC1, SLITRK1, VPS33A, SETD3, LINC03124, TRIO, ZHX1,
REV3L, NR3C2, MMP10, MSR1, TAF9, HECTD3, PSMC6, KRT18P55, CHMP4B, EID3, DEUP1, RASSF8, USP9Y, PLEKHH1, LINC00442, PDIA3P1, HABP4, PPCS, CFAP184, RGS2, UTP23, SLC4A1AP, KRTAP9-3, OR9Q2, PPP1R2B,
PPM1K, OR8I2, NUDT11, HEATR3, STPG4, NPTN, MRFAP1L1, SEC11C, DRC11, DIAPH2, RBM45, ARHGEF33, KIAA1549L, ZNF415, SLC35G4, FAM238C, SLC30A7, DNAH1, FOLR3, IMMT, GATA5, IARS2, PGRMC1, AARD, MTX2,
IFT74, ANKS1B, USP8, LIPI, ITGBL1, FAM47A, ITGB3, RALGAPA1, SV2A, ACBD6, RPRD1A, NLRP8, LOC554174, VIPR2, CUL2, TSBP1, PLOD2, EIF4A1P6, CA9, DRD3, ST8SIA3, FHOD1, TBC1D24, FNDC9, ZBTB43,
C12orf71, ZNF281, CACUL1, FAM177B, LOC100128416, RRP12, EFCAB12, B3GNT1, NR0B1, PDE7A, POLR3B, NRDE2, CFAP69, EML3, ZC3H15, TRIM37, GLS2, CDKL2, AGFG1, HLA-DPB2, OR6K3, GABRG1, PTEN, CTAGE6, CC2D2B,
UBLCP1, PPP3CB, TAOK2, CADM1, C11orf96, MRGBP, WDSUB1, ALX4, NOM1, KCNJ2, MGAT4A, NHERF4, SLC51B, ZNF534, KCNJ12, LOC100130700, PSORS1C1, CDK14, MRPL1, TIGD7, NAT10, CYRIB, PPP2CB, DCLK3, WAC,
LRRC37A16P, FBXL22, SLC9A5, RHAG, HENMT1, PGS1, KRTAP6-2, C3orf85, LRRC31, MDH1, NSFP1, RAB2A, SMIM10L2B, DGCR2, ZPBP2, TECTB, LBP, BRDT, SLC71A1, ATP13A5, MCTP2, UBL3, LYST, HSPA4, CPD,
MAJIN, TCF21, GRP, NAA30, CDC42BPA, ERICH5, PSMA1, FGF10, P2RX7, TRMT2B, PCP4L1, UPRT, TDG, SEMA3D, LCNL1, KPNA5, HMGCS1, CPN1, EEF1AKMT3, TPMT, ITGA9, GLS, CYP24A1, PCDH19, PSMA3,
MFSD6, USP53, ATP7A, LOC100128174, DYNC1I2, SGPP1, SLC52A3, KCNQ5, PDIA3, SHC1, DROSHA, AMZ2P1, HLA-DOB, SLC46A1, TMCC1, TMEM192, TNFAIP3, GRIN2B, TSNAX, LYRM7, TRIM24, CABIN1, PSD3, HIF1A, SNX14,
ANAPC13, LAMTOR3, LARS1, CEP295, GRIA2, TENT4B, CTAGE15, STX3, SLC6A11, RANBP6, RETREG1, EMC1, TBC1D4, SCML4, FRMPD4, MAGED1, ARL6IP1, C12orf76, PTCHD1, CHORDC1, DLEC1, CXADRP3, TENT5A, C11orf97, SELENOI,
RPS6KA5, MAML3, CCDC82, BCAS2, LINC00470, DHX38, ACRBP, HECTD1, RXRG, COX7C, NECTIN3, MYO7B, PGAP1, PLEKHM3, OR3A2, BMS1P4, NBR2, PIEZO2, NLRP12, RSPH4A, PTGIR, ALLC, DDX21, PPP6R3, MAPK6,
KCTD8, OR5AC2, MICU3, CLTC, POTEF, DGKG, DNM1L, KIAA1671, GRIA4, LINC00312, SLC45A1, TIGD2, SEMA3A, AKAP14, C21orf91, GRIP1, PPFIA2, CEP72, FIP1L1, ATG4C, SNX13, HELZ, SMPD5, OR5T3, ALPI,
TTPAL, HOMER1, CYLD, CHODL, SRP19, STOX2, GALNT1, RAB11A, ZNF155, MYL11, ARHGEF35, FETUB, LOC644189, PLP1, SLC13A1, GRXCR1, ARFGAP3, RBM41, SNRK, OR2K2, DIPK1A, CCDC148, GPM6A, OXR1, DLD,
ATP1A3, LOC100294362, RALGPS2, CTAGE1, ELL3, LINC00689, PRKAR1A, CDH4, DNAJC25, KCNMB3, KIF6, ZIM2, MORF4L2, LATS1, TRIM2, WDR72, WFDC11, NSUN5, P4HA1, TSLIG3B, IL5RA, RTL3, AGR3, CPA3, TESMIN,
DIO3OS, POTEA, RAB39B, TCEAL1, SEPTIN4, L1CAM, CCDC181, DMBT1, MAGEE1, DNAJA2, NDUFA1, CACNA2D2, MMAA, MEIS1, RAPGEF5, TRAPPC3L, INGX, OR2D3, PCGF3, LOC729652, MAD1L1, DNAJC3, MAP7D2, CENPO, NUBPL,
SP4, SRSF11, HSPB9, DYNC2H1, SLC24A4, BMX, LSAMP, ATP5MG, LINC00545, MAP4K1, SEC14L3, TSPAN16, VAT1L, PTGR1, SCN3A, MAGEC2, ZNHIT6, MAP9, ZNF135, CRISP2, KCTD1, CRYBG1, KIF27, CEBPZ, TAS2R8,
LINC00668, MTREX, SLC27A6, ANAPC1P1, TSPYL1, SOX18, SKAP2, ASNSD1, IL24, DYNC2LI1, RAB12, REPS2, CNOT6L, LMBRD2, HSP90B1, SNRNP35, RNASEL, OR13F1, VSTM2L, ARL6, DNAH7, MAPRE2, ARMC5, PWAR5, C2orf80,
DSTN, CNST, TRIM9, GUF1, ABHD5, SI, SPATA31C1, MORN2, SLC12A1, CMIP, STK35, ELP4, KCNT1, DAPK1, TAC3, ITSN2, SACS, FAM162A, WDPCP, TNNT3, CCRL2, CRISP1, WHAMMP3, KDM4C, CALB1,
RAB18, FGF14, ATR, EYA2, CLINT1, BDP1, ATF3, RELB, PDPR, MFAP3L, PTGFRN, BCO2, PARD3B, SPRYD3, UNC93B1, HSDL1, DCDC2, TTC14, UQCRBP1, MSL3B, PHKA2, C2CD5, LOC100132261, SLC4A11, FADS6,
MAP2K4, PRR27, CCDC13, CPEB4, UCHL5, PCM1, ADCYAP1R1, RBM34, LMLN, LRP11, OR2AK2, MIER3, NDUFA5, ALK, NEURL1B, LRAT, ZNF37A, NUDT12, ZNF573, LOC344382, SPEF1, UFL1, DNAJC7, PLAAT1, NF1,
HCG4, SPMIP8, GPR15LG, ESR1, KCNC1, STRN, GRM5, RNASE9, RRAGC, MAP3K13, LOC644852, PPARGC1B, NPB, C2orf15, CNTN5, CCDC186, SPIN1, SPMIP2, SEC23IP, RHBDL2, GABRB1, HLCS, NAE1, CD70, MBNL1,
GLRA3, SLC12A6, CD300LF, SAFB2, COL4A4, SH3BGRL, SMTN, UNC93B5, EEF1E1, UVRAG, TNRC6A, WBP11, CCDC73, SAMD3, TMEM139, RNF128, PPIL4, ANKRD45, GRM8, GTF2H3, MSH3, MARK1, GDE1, PPM1B, DZANK1,
HRK, LRP1B, SMAD9, IL36RN, PENK, SEC24D, PGM3, UTP14A, RAB23, MCHR2-AS1, SETD1B, MICU2, SP8, ZBED8L, KBTBD11, AFG3L2, HLTF, SH3BGR, UBAP2L, SLITRK2, TMEM65, SIPA1L2, EGR3, TRIM3, HLA-DQB2,
SLC29A4P1, CACNA2D1, ANKRD12, PIK3R1, NCEH1, EFCAB3, XKR6, PAK6, PRDM10, GBP1, ACOT2, FSTL4, ERICH2, SLC30A10, ZMYM2, ITFG1, FOXD4L4, TMX3, SERPINB13, RAB40B, REEP5, HAR1A, LOC114224, RAMP2-AS1, ATRNL1,
DSG1, CDS1, EIF4G3, CCDC30, USP16, ZNF781, TXLNGY, AP2B1, RCHY1, SPATA4, FAM20B, KCNAB1, LINC00474, KCTD9, MRPL19, PPFIA1, DPY19L2, UTP18, GEMIN2, RAB27A, HAO2, FLT1, ACTR6, IL10RA, MRPS30,
ETF1, IL18RAP, IL1RAP, RGPD4, ANKRD27, FAM209B, NAF1, HTR1F, SUGT1P1, LTV1, MOGAT1, PYY, C8A, METTL14, NLRP2, EPS15, SUSD5, NEMF, DNAAF19, SPAG7, DOCK8-AS1, AMACR, DDB1, NKG7, COPS2,
IRF2, RNF115, PIK3CA, DNTTIP2, PDK1, STK31, TASL, SLC35A3, NPHS2, GPR62, LINC02909, SUB1, ARAP2, MPZL2, AADAC, EIF3J, ISL1, USP32, ASH1L, SIGLEC1, FAM91A1, TARS1, METTL8, FSD1L, LINC01000,
GUCY1B1, INTS13, HSP90AA1, NUDT13, OGA, YPEL2, PLSCR5, ACRV1, ANO6, LYPD1, FBXL4, ACBD5, LINC00977, KNCN, SUOX, MARCHF1, DDX3X, HSD17B2, DPP8, SPART, NXPH4, TET1, ARMC2, RAB3IP, CNGB3,
OR8G1, PASD1, GLCE, DNAAF4, CCR7, XK, NOPCHAP1, SEMA4A, ZNF619, PLCB2, SLC3A1, SPDYA, BICDL2, LHX8, FLT3, USP27X, CAMK2D, KLHL2, PCDHGB6, LRRC37A6P, IL1RAPL1, IFNG, SLC30A3, SNHG8, SAMHD1,
USP22, RXYLT1, YTHDC1, LINC02076, PER2, GNPTAB, SLC25A41, L3MBTL1, CNTNAP5, TRIM21, PLCG2, ERGIC2, SLIT2, STK32B, MTIF2, DIO3, CLEC1A, HCN1, GORAB, LRPAP1, XAGE2, NDN, SCN2A, SEMA3F, CIART,
DAPP1, ZNF638, PROK2, PM20D1, LRRC37B, PCDH1, GPR52, PRMT8, PYGO1, FAR1, TSHZ2, SCO1, ADAM21, ZNF132, KLRC1, VPS50, GZMK, SON, TRIM33, DNAJC16, SPATA17, MLF1, MTMR3, MEDAG, CDK5R1,
TNKS2, CNIH1, ATP6V1C1, GRB7, LGALS2, STEAP2, PYROXD1, MTUS1, ERO1A, ACTG2, ADK, WNT10A, FBXL17, OLFM4, TRIB2, ZRANB1, ELOVL3, CFB, EVI2B, SRP14, LOC100289361, OR4C45, THAP12, EFHC1, RAPGEF6,
FAM133A, SNAP91, COPB2, NBEA, DLK1, TBC1D25, FKBP6, RGS9, MACC1, EBF1, MCF2L2, DNAJC27, LAMP3, TBC1D8B, RPGR, YPLR6490, GPHN, RPL34-DT, FPR2, GSKIP, RASGRF1, PPP1R15B, FAM13C, RALA, CBX3P2,
RNF217, FAM161B, PEX7, SDR42E1, COA7, NDUFB5, UBR1, IRF1, MTERF2, DEFB107B, KLK13, COL24A1, DIRAS3, COL25A1, CDC37L1, ANKRD26, CPT1C, CENPVL1, ABHD17C, HTATSF1, NETO1, NELL1, TXLNB, FMN1, OVOL1,
RSBN1, PEG10, TEX29, C9orf40, AK5, FZD5, LSM6, RIPPLY2, MS4A3, KIRREL3-AS3, MYH1, LOC644563, FASTKD1, BPGM, KCNC4, PAX6, PCDH20, HAUS3, DHDH, SEMA4F, SLC19A3, KCNK12, GCNT3, PRRG1, SP140,
TACC1, OR9G4, MED12, CLDN10, DNASE1L1, PSMA7, SUZ12, CHRM4, MTSS1, DAW1, PABPC1, HORMAD2, CTNNBIP1, SEM1, RFPL1S, GAD2, ARHGEF12, DNM1P35, PHTF2, UPF3B, RPF2, CWC15, COX20, PALM2AKAP2, THAP1,
KRT5, KCNU1, PABIR1, EID2, RSRC2, RFX4, PSMD12, SLFN5, PRSS3P2, ESR2, EEA1, MSANTD3, SAXO2, CXADR, C1QC, LGI1, ZNF277, EGR4, MKRN1, KRT72, ITGB6, PSMD14, WBP11P1, MTIF3, CANT1,
CROT, NR2F2, MAP2K5, NKRF, LRP12, RSPO2, GGCT, PNMA8A, CLRN1, DSCR8, CDH20, PATE2, ZNF165, C10orf53, DGKD, TARS3, TPR, HSPA14, VSNL1, DCAF12, C18orf15, STK24, ZNF331, MYOT, OMG,
VWA2, CX3CL1, NME5, PCOLCE2, CD276, NXPE3, PIWIL2, HPS3, GAL, DSEL, ABI3BP, FREM2, RC3H2, TMC7, CFAP74, PSMD7, LCN2, AZIN1, TAF7L, LINC00598, CLIC3, UBA5, EPCIP, ARHGAP1, PPP2R3A,
ZNHIT3, IPCEF1, ZNF12, SMR3B, NKIRAS1, SSR1, OR4F21, WASHC2C, AVP, ANKRD20A3P, DUOX1, ANKRD46, GABRG2, GNA13, SIPA1L1
